Organism: Mus musculus (genes given as human orthologs)
Source: Harmonizome dataset MPO Gene-Phenotype Associations
Set type: phenotype
Association: gene-phenotype associations from phenotyping studies of knockout mice
Measurement: association by various assays depending on phenotype

Genes (247):
AARS1, ABCA4, ABCB1, ABCD2, ADGRV1, AFF1, AGA, AGTPBP1, AHI1, AIFM1, AIPL1, ALG10, ANK1, ANK3, APAF1, APOE, AR, ARCN1, ARSA, ASIC3, ATCAY, ATM, ATOH1, ATP1B2, ATP2B2,
ATP7B, ATP8A2, ATP8B1, ATXN7, BARHL1, BCL2, C1QTNF5, CACNA1A, CACNA1D, CACNA1F, CACNA2D2, CASP3, CAV1, CCDC66, CCL13, CCR2, CDH23, CDKN2D, CELSR1, CEP290, CERS1, CHM, CHP1, CLCN2, CLCN3,
CLCN7, CLDN11, CLDN14, CLDN9, CLIC5, CLN8, CLP1, CNGB1, CNGB3, CNTF, COMMD3-BMI1, CP, CROCC, CRX, CTF1, CTSD, DCTN1, DNAJC5, DST, DYNC1H1, EDARADD, EDNRB, EEF1A2, ELOVL4, EN1,
EPM2A, ERBB3, ERCC8, ESPN, ESR2, FASLG, FBXO2, FIG4, FLT1, FSHR, FZD4, GABRA5, GABRB2, GABRB3, GATA3, GFI1, GIGYF2, GJA10, GJB6, GJC2, GLB1, GNGT1, GNPTAB, GPHN, GPR37,
GPX1, GRIA2, GRID1, GRID2, GRK1, GRXCR1, GUCA1A, GUCY2D, HERC1, HEXB, HPCA, HSD17B4, HTRA2, HTT, IDUA, IGHMBP2, INPP4A, IREB2, KCNJ10, KCNMA1, KCNQ1, KCNQ4, KIF1A, KIT, KL,
LGR4, LHFPL5, LOC102723475, LOXHD1, LPCAT1, LRAT, LRP5, LRP8, LRTOMT, LTN1, LYNX1, MAN2C1, MARVELD2, MAVS, MCOLN3, MERTK, MFRP, MFSD8, MIR96, MITF, MPV17, MPZ, MSRB3, MYO3A, MYO6,
MYO7A, NAGLU, NDP, NDUFS4, NGFR, NOS2, NPAS4, NPC1, NPC2, NPHP4, NTRK3, PAX8, PCDH15, PDE6A, PDE6B, PDE6C, PEX1, PEX13, PFDN5, PITPNA, POLG, POU4F2, POU4F3, PPT1, PRKN,
PRNP, PROM1, PRSS56, PSAP, PSEN1, PTPRQ, QKI, RBP3, RD3, RDX, RELN, RHO, ROM1, RORA, RP1, RP1L1, RPE65, RPGR, RPGRIP1, S1PR2, SBF2, SCARB2, SCN8A, SCYL1, SIL1,
SLC12A6, SLC12A7, SLC18A2, SLC19A2, SLC1A3, SLC26A4, SLC26A5, SLC4A7, SLC6A6, SLC9A1, SMPD1, SOD1, SOD2, SORL1, SOX10, SOX2, SPTBN2, SRRM4, STAMBP, STUB1, STXBP1, SUN1, SYNE4, SYNJ2, TBCE,
THRB, TMC1, TMIE, TMPRSS3, TPP1, TRIM2, TUB, TULP1, UBB, UBE4B, UCHL1, USH1C, USH1G, USH2A, USP14, VCP, VEGFA, VEGFB, VIM, VLDLR, VPS54, WHRN

Gene list: neuron degeneration
a retrogressive impairment of function or destruction of the functional cells of the nervous system that receive, conduct, and transmit impulses (Mammalian Phenotype Ontology, MP_0003224)
Link: http://www.informatics.jax.org/searches/Phat.cgi?id=MP:0003224
